# GW779439X

Organism: Homo sapiens
Source: DSigDB
Evidence: kinase inhibitor profiling, GSK panel

Targets (22):
- DYRK1B (dual specificity tyrosine phosphorylation regulated kinase 1B): 10.3% of control activity at 0.1uM; 7.13% of control activity at 1uM
- ROS1 (ROS proto-oncogene 1, receptor tyrosine kinase): 8.17% of control activity at 1uM
- NUAK1 (NUAK family kinase 1): 8.1% of control activity at 1uM
- DYRK1A (dual specificity tyrosine phosphorylation regulated kinase 1A): 9.55% of control activity at 0.1uM; 7.42% of control activity at 1uM
- INSR (insulin receptor): 6.39% of control activity at 1uM
- HIPK1 (homeodomain interacting protein kinase 1): 9.27% of control activity at 0.1uM; 6.23% of control activity at 1uM
- HIPK4 (homeodomain interacting protein kinase 4): 9.24% of control activity at 1uM
- CDK3 (cyclin dependent kinase 3): 9.48% of control activity at 1uM
- GSK3A (glycogen synthase kinase 3 alpha): 5.47% of control activity at 1uM
- PDGFRB (platelet derived growth factor receptor beta): 9.15% of control activity at 1uM
- FLT3 (fms related receptor tyrosine kinase 3): 13.65% of control activity at 1uM
- AURKC (aurora kinase C): 11.73% of control activity at 1uM
- CDK5 (cyclin dependent kinase 5): 7.99% of control activity at 1uM
- CDK1 (cyclin dependent kinase 1): 4.71% of control activity at 1uM
- CDK4 (cyclin dependent kinase 4): 6.91% of control activity at 1uM
- KIT (KIT proto-oncogene, receptor tyrosine kinase): -4.62% of control activity at 0.1uM; 8.6% of control activity at 1uM; 3.26% of control activity at 1uM; -7.78% of control activity at 1uM
- GSK3B (glycogen synthase kinase 3 beta): 6.67% of control activity at 1uM
- PDGFRA (platelet derived growth factor receptor alpha): -2.76% of control activity at 1uM; 14.73% of control activity at 1uM
- CSF1R (colony stimulating factor 1 receptor): 7.85% of control activity at 1uM
- CLK2 (CDC like kinase 2): -4.01% of control activity at 0.1uM; -0.15% of control activity at 1uM
- CSNK1A1 (casein kinase 1 alpha 1): 8.42% of control activity at 1uM
- CDK2 (cyclin dependent kinase 2): 7.33% of control activity at 1uM; 4.99% of control activity at 1uM
